# Early-onset Parkinson disease

Organism: Homo sapiens
Source: PanelApp Australia gene panels (green: diagnostic grade; amber: borderline; red: low evidence)

This panel contains genes that cause early-onset Parkinson disease and conditions where parkinsonism is a prominent feature. It is maintained by VCGS and RMH. The original panel as of 17/11/2019 was developed and used by the Melbourne Genomics Complex Neurology Flagship.

Genes on the panel (130):
- ADAR (adenosine deaminase RNA specific): green, (biallelic; Aicardi-Goutieres syndrome 6; neuroinflammatory disorder with cerebral calcification)
- AFG3L2 (AFG3 like matrix AAA peptidase subunit 2): amber, (monoallelic; Spinocerebellar ataxia 28, MIM# 610246; optic atrophy) PMID:30252181 PMID:36110148
- ALPL (alkaline phosphatase, biomineralization associated): red, (both monoallelic and biallelic (but biallelic mutations cause a more severe disease form); Hypophosphatasia, adult, MIM# 146300; Osteomalacia)
- ANG (angiogenin): red, (unknown; Parkinson disease MONDO:0005180) PMID:33875291 PMID:25386690
- AOPEP (aminopeptidase O (putative)): green, (biallelic; Dystonia 31, MIM# 619565; Childhood/Adolescence onset generalised dystonia)
- APP (amyloid beta precursor protein): amber, (monoallelic; Alzheimer disease 1, familial, MIM# 104300)
- ATG9A (autophagy related 9A): red, (monoallelic; Young-onset Parkinson disease, MONDO:0017279) PMID:42327715
- ATP13A2 (ATPase cation transporting 13A2): green, (biallelic; parkinsonism due to ATP13A2 deficiency MONDO:0017809) PMID:25900096 PMID:20301402
- ATP1A3 (ATPase Na+/K+ transporting subunit alpha 3): green, (monoallelic; ATP1A3-associated neurological disorder MONDO:0700002) PMID:20301294 PMID:17282997
- ATP6AP2 (ATPase H+ transporting accessory protein 2): green, (x-linked; Parkinsonism with spasticity, X-linked, MIM#	300911) PMID:30985297 PMID:23595882
- ATP7B (ATPase copper transporting beta): green, (biallelic; Wilson disease MIM#277900) PMID:17435591
- ATXN10 (ataxin 10): red, (monoallelic; Spinocerebellar Ataxia 10; Parkinsonism)
- BRD9 (bromodomain containing 9): red, (biallelic; Early onset Parkinson Disease MONDO:0017279) PMID:40959972
- C19orf12 (chromosome 19 open reading frame 12): green, (monoallelic; neurodegeneration with brain iron accumulation 4 MONDO:0013674) PMID:21981780 PMID:23278385
- CHCHD2 (coiled-coil-helix-coiled-coil-helix domain containing 2): green, (monoallelic; Parkinson disease 22, autosomal dominant MIM#616710) PMID:32068847 PMID:25662902
- CLN3 (CLN3 lysosomal/endosomal transmembrane protein, battenin): green, (biallelic; Ceroid lipofuscinosis, neuronal, 3 MIM#204200) PMID:19489875 PMID:11342698
- COA7 (cytochrome c oxidase assembly factor 7): green, (biallelic; spinocerebellar ataxia, autosomal recessive, with axonal neuropathy 3, MONDO:0020770) PMID:37750949 PMID:37264311
- COASY (Coenzyme A synthase): amber, (biallelic; Neurodegeneration with brain iron accumulation 6, MIM# 615643) PMID:28489334 PMID:24360804
- COQ2 (coenzyme Q2, polyprenyltransferase): amber, (biallelic; multiple system atrophy, MONDO:0007803) PMID:39152783 PMID:30242188
- CP (ceruloplasmin): green, (biallelic; Aceruloplasminaemia, MIM#604290)
- CSF1R (colony stimulating factor 1 receptor): green, (monoallelic; leukoencephalopathy, diffuse hereditary, with spheroids 1 MONDO:0800027) PMID:25935893 PMID:22934315
- CYP27A1 (cytochrome P450 family 27 subfamily A member 1): green, (biallelic; Cerebrotendinous xanthomatosis, MIM#	213700; Cerebrotendinous xanthomatosis,  infantile-onset diarrhoea, juvenile-onset cataract, young adult-onset tendon xanth)
- DAGLB (diacylglycerol lipase beta): green, (biallelic; Parkinson disease, MONDO:0005180, DALGB-related) PMID:35715418 PMID:40244389
- DCAF17 (DDB1 and CUL4 associated factor 17): red, (unknown)
- DCTN1 (dynactin subunit 1): green, (monoallelic; Perry syndrome, MONDO:0008201)
- DDC (dopa decarboxylase): green, (biallelic; Aromatic L-amino acid decarboxylase deficiency, MIM# 608643; Infantile-onset parkinsonism & dystonia) PMID:33983693 PMID:36928758
- DHDDS (dehydrodolichyl diphosphate synthase subunit): amber, (monoallelic; Developmental delay and seizures with or without movement abnormalities, MIM# 617836; Myoclonic Epilepsy) PMID:29100083
- DNAJC12 (DnaJ heat shock protein family (Hsp40) member C12): green, (biallelic; Hyperphenylalaninemia, mild, non-BH4-deficient, MIM#617384)
- DNAJC13 (DnaJ heat shock protein family (Hsp40) member C13): red, (monoallelic) PMID:30788857 PMID:24218364
- DNAJC5 (DnaJ heat shock protein family (Hsp40) member C5): green, (monoallelic; Ceroid lipofuscinosis, neuronal, 4 (Kufs type), MONDO:0008083) PMID:22978711 PMID:21820099
- DNAJC6 (DnaJ heat shock protein family (Hsp40) member C6): green, (biallelic; Parkinson disease 19a, juvenile-onset - MIM#615528; Parkinson disease 19b, early-onset - MIM#615528)
- EIF2AK2 (eukaryotic translation initiation factor 2 alpha kinase 2): green, (monoallelic; Leukoencephalopathy, developmental delay, and episodic neurologic regression syndrome, MIM# 618877; Neurodevelopmental Syndrome)
- EPG5 (ectopic P-granules 5 autophagy tethering factor): green, (biallelic; neurodevelopmental disorder with parkinsonism or other movement abnormalities MONDO:0980990) PMID:41159719 PMID:41053928
- EPM2A (EPM2A glucan phosphatase, laforin): amber, (biallelic; Epilepsy, progressive myoclonic 2A (Lafora), MIM# 254780; Progressive Myoclonic Epilepsy) PMID:27574708 PMID:28818698
- FBXO7 (F-box protein 7): green, (biallelic; parkinsonian-pyramidal syndrome MONDO:0009830) PMID:20301402
- FIG4 (FIG4 phosphoinositide 5-phosphatase): green, (biallelic; Charcot-Marie-Tooth disease type 4J, MONDO:0012640) PMID:41177402 PMID:40884084
- FOXG1 (forkhead box G1): green, (monoallelic; Rett syndrome, congenital variant, MIM#	613454; Developmental and Epileptic Encephalopathy)
- FRRS1L (ferric chelate reductase 1 like): green, (biallelic; Developmental and epileptic encephalopathy 37, MIM# 616981; Seizures)
- FTL (ferritin light chain): green, (monoallelic) PMID:23447832 PMID:20301320
- FUS (FUS DNA/RNA binding protein): red, (monoallelic; tremor, hereditary essential, 4	MONDO:0013888) PMID:22863194 PMID:23834483
- GBA1 (glucosylceramidase beta 1): green, (monoallelic; Parkinson's disease, MONDO:0005180, GBA-related) PMID:35639160
- GCH1 (GTP cyclohydrolase 1): green, (monoallelic; Dystonia, DOPA-responsive, with or without hyperphenylalaninemia, MIM# 128230) PMID:32170445 PMID:32278297
- GIGYF2 (GRB10 interacting GYF protein 2): red, (monoallelic; {Parkinson disease 11} , OMIM # 607688) PMID:18358451 PMID:33239198
- GLB1 (galactosidase beta 1): green, (biallelic; GM1-gangliosidosis, type III , MIM#230650; Parkinsonism)
- GNAO1 (G protein subunit alpha o1): green, (monoallelic; movement disorder, MONDO:0005395) PMID:38358016 PMID:35722775
- GRN (granulin precursor): green, (monoallelic; Frontotemporal lobar degeneration with ubiquitin-positive inclusions, MIM# 607485) PMID:17923627 PMID:20301545
- H6PD (hexose-6-phosphate dehydrogenase/glucose 1-dehydrogenase): amber, (biallelic; Parkinson disease MONDO:0005180) PMID:40959972
- HEXA (hexosaminidase subunit alpha): red, (biallelic; GM2 Gangliosidosis; Tay-Sachs disease)
- KCNJ15 (potassium inwardly rectifying channel subfamily J member 15): red, (monoallelic; Parkinson disease, MONDO:0005180, KCNJ15-related) PMID:40566643
- KIF5A (kinesin family member 5A): amber, (monoallelic; Spastic paraplegia 10, autosomal dominant MIM#604187) PMID:18853458
- KMT2B (lysine methyltransferase 2B): green, (monoallelic; Dystonia 28, childhood-onset , MIM#617284)
- LRP10 (LDL receptor related protein 10): green, (monoallelic; Parkinson disease MONDO:0005180) PMID:36434476 PMID:33913039
- LRRK2 (leucine rich repeat kinase 2): green, (monoallelic)
- LYST (lysosomal trafficking regulator): green, (biallelic; Chediak-Higashi syndrome MONDO:0008963) PMID:23436631 PMID:23521865
- MAPT (microtubule associated protein tau): green, (monoallelic; late-onset Parkinson disease MONDO:0008199) PMID:20301678
- MECP2 (methyl-CpG binding protein 2): green, (x-linked; MECP2-related disorders; Rett syndrome, MIM# 312750) PMID:31970230 PMID:27050783
- MT-ND6 (mitochondrially encoded NADH dehydrogenase 6): red, (mitochondrial; Leber Optic Atrophy; Parkinsonism)
- MYORG (myogenesis regulating glycosidase): green, (biallelic; Basal ganglia calcification, idiopathic, 7, autosomal recessive, OMIM #618317; Primary familial brain calcification) PMID:32211515 PMID:30656188
- NHLRC1 (NHL repeat containing E3 ubiquitin protein ligase 1): amber, (biallelic; Epilepsy, progressive myoclonic 2B (Lafora), MIM# 254780; Lafora disease) PMID:22425593 PMID:32301727
- NPC1 (NPC intracellular cholesterol transporter 1): green, (both monoallelic and biallelic; Niemann-Pick disease, MIM# 257220; Parkinsonism) PMID:24035292 PMID:30369906
- NPC2 (NPC intracellular cholesterol transporter 2): green, (biallelic; Niemann Pick C2, OMIM 607625; Parkinsonism)
- NR4A2 (nuclear receptor subfamily 4 group A member 2): green, (monoallelic; Intellectual developmental disorder with language impairment and early-onset DOPA-responsive dystonia-parkinsonism, MIM# 619911) PMID:31922365
- NUS1 (NUS1 dehydrodolichyl diphosphate synthase subunit): green, (monoallelic; Intellectual developmental disorder, autosomal dominant 55, with seizures, MIM#	617831; Parkinsonism) PMID:30348779
- OPA3 (outer mitochondrial membrane lipid metabolism regulator OPA3): red, (unknown)
- PANK2 (pantothenate kinase 2): green, (biallelic; pantothenate kinase-associated neurodegeneration MONDO:0009319) PMID:23447832 PMID:20301663
- PARK7 (Parkinsonism associated deglycase): green, (biallelic; autosomal recessive early-onset Parkinson disease 7 MONDO:0011658) PMID:20301402
- PDE8B (phosphodiesterase 8B): green, (monoallelic; Striatal degeneration, autosomal dominant, MIM#609161) PMID:20085714 PMID:26769607
- PDGFB (platelet derived growth factor subunit B): green, (monoallelic; Basal ganglia calcification, idiopathic, 5, MIM# 615483) PMID:23913003
- PDGFRB (platelet derived growth factor receptor beta): green, (monoallelic; Basal ganglia calcification, idiopathic, 4, MIM# 615007) PMID:23255827 PMID:30979360
- PGK1 (phosphoglycerate kinase 1): green, (x-linked; Phosphoglycerate kinase 1 deficiency, MIM# 300653; Haemolytic anaemia)
- PINK1 (PTEN induced kinase 1): green, (biallelic; Parkinson disease 6, early onset MIM#605909) PMID:28980524
- PLA2G6 (phospholipase A2 group VI): green, (biallelic; autosomal recessive Parkinson disease 14 MONDO:0013060) PMID:20301718
- PNPLA6 (patatin like domain 6, lysophospholipase): amber, (biallelic; PNPLA6-related spastic paraplegia with or without ataxia MONDO:0100149) PMID:32623594 PMID:36825042
- PODXL (podocalyxin like): red, (unknown; juvenile-onset Parkinson disease) PMID:26864383 PMID:20706633
- POLG (DNA polymerase gamma, catalytic subunit): green, (monoallelic; autosomal dominant progressive external ophthalmoplegia MONDO:0008003) PMID:20301791 PMID:15351195
- POLR3A (RNA polymerase III subunit A): green, (biallelic; POLR3A-related disorder MONDO:0700276)
- PPP2R5D (protein phosphatase 2 regulatory subunit B'delta): green, (monoallelic; Early onset Parkinsonism; Houge-Janssens syndrome 1, MIM#616355) PMID:33338668 PMID:32743835
- PRKCG (protein kinase C gamma): green, (monoallelic; Spinocerebellar ataxia 14, MIM# 605361; Myoclonus)
- PRKN (parkin RBR E3 ubiquitin protein ligase): green, (biallelic; autosomal recessive juvenile Parkinson disease 2 MONDO:0010820)
- PRKRA (protein activator of interferon induced protein kinase EIF2AK2): green, (biallelic; dystonia 16 MONDO:0012789) PMID:33502045
- PRNP (prion protein (Kanno blood group)): green, (monoallelic; inherited Creutzfeldt-Jakob disease MONDO:0007403; Gerstmann-Straussler-Scheinker syndrome MONDO:0007656) PMID:20301407
- PSAP (prosaposin): green, (monoallelic; Parkinson disease 24, autosomal dominant, susceptibility to, MIM# 619491) PMID:32201884
- PSEN1 (presenilin 1): green, (monoallelic; Alzheimer disease 3 MONDO:0011913) PMID:3548932 PMID:34843019
- PSEN2 (presenilin 2): red, (monoallelic; Parkinsonism; Alzheimer disease-4 MIM#606889) PMID:22118943 PMID:26422362
- PSMF1 (proteasome inhibitor subunit 1): green, (biallelic; Parkinson disease 27, autosomal recessive early-onset, MIM# 621693)
- PTPA (protein phosphatase 2 phosphatase activator): amber, (both monoallelic and biallelic; Intellectual disability, MONDO: 36073231, PTPA-related; Parkinson disease MONDO:0005180, PTPA-related) PMID:36073231 PMID:37448355
- PTRHD1 (peptidyl-tRNA hydrolase domain containing 1): green, (biallelic; Neurodevelopmental disorder with early-onset parkinsonism and behavioral abnormalities, MIM# 620747) PMID:27753167 PMID:27134041
- PTS (6-pyruvoyltetrahydropterin synthase): green, (biallelic)
- QDPR (quinoid dihydropteridine reductase): green, (biallelic; Hyperphenylalaninemia, BH4-deficient, C, MIM#261630; Dehydropteridin reductase deficiency, Infantile-onset dystonia)
- RAB32 (RAB32, member RAS oncogene family): green, (monoallelic; {Parkinson disease 26, autosomal dominant, susceptibility to}, MIM# 620923) PMID:38858457 PMID:38614108
- RAB39B (RAB39B, member RAS oncogene family): green, (x-linked; Early-onset parkinsonism-intellectual disability syndrome MONDO:0010709) PMID:25434005 PMID:26399558
- RIC3 (RIC3 acetylcholine receptor chaperone): red, (monoallelic; Parkinson disease) PMID:27055476 PMID:28153381
- SCN1A (sodium voltage-gated channel alpha subunit 1): green, (monoallelic; Dravet syndrome, MIM# 607208; Epilepsy, Paekinsonism) PMID:24850485
- SERAC1 (serine active site containing 1): green, (biallelic; 3-methylglutaconic aciduria with deafness, encephalopathy, and Leigh-like syndrome, MIM# 614739; Parkinsonism) PMID:16527507
- SLC16A2 (solute carrier family 16 member 2): green, (x-linked; Allan-Herndon-Dudley syndrome, MONDO:0010354) PMID:41144879 PMID:40088079
- SLC18A2 (solute carrier family 18 member A2): green, (biallelic; Parkinsonism-dystonia, infantile, 2 , MIM# 618049; Brain dopamine-serotonin transport disease, Childhood-onset parkinsonism) PMID:33983693 PMID:23363473
- SLC19A3 (solute carrier family 19 member 3): green, (biallelic; Thiamine metabolism dysfunction syndrome 2 (biotin- or thiamine-responsive encephalopathy type 2), MIM# 607483; Childhood onset Dystonia and Parkinsonism)
- SLC20A2 (solute carrier family 20 member 2): green, (monoallelic; Basal ganglia calcification, idiopathic, 1, MIM# 213600) PMID:22327515 PMID:23334463
- SLC30A10 (solute carrier family 30 member 10): green, (biallelic; cirrhosis - dystonia - polycythemia - hypermanganesemia syndrome MONDO:0013208) PMID:22341971 PMID:22341972
- SLC39A14 (solute carrier family 39 member 14): green, (biallelic; Hypermanganesemia with dystonia 2 (MIM# 617013)) PMID:27231142 PMID:32626807
- SLC6A3 (solute carrier family 6 member 3): green, (biallelic; Parkinsonism-dystonia, infantile, 1, MIM# 613135) PMID:21112253
- SLC9A6 (solute carrier family 9 member A6): green, (x-linked; Neurodegenerative disorder, X-linked, female-restricted, with parkinsonism and cognitive impairement, MIM# 301142) PMID:35198730 PMID:39810750
- SNCA (synuclein alpha): green, (monoallelic; Dementia, Lewy body (MIM#127750); Parkinson disease 1 (MIM#168601)) PMID:32849182 PMID:26858591
- SOX6 (SRY-box transcription factor 6): green, (monoallelic; Tolchin-Le Caignec syndrome, MIM#	618971; Developmental delay) PMID:24453155 PMID:25127144
- SPG11 (SPG11 vesicle trafficking associated, spatacsin): green, (biallelic; hereditary spastic paraplegia 11 MONDO:0011445) PMID:35036589 PMID:23121729
- SPG7 (SPG7 matrix AAA peptidase subunit, paraplegin): green, (biallelic; Spastic paraplegia 7, autosomal recessive, MIM#	607259; Ataxia)
- SPR (sepiapterin reductase): green, (biallelic; Dopa-responsive dystonia due to sepiapterin reductase deficiency MONDO:0012994) PMID:22522443 PMID:11920285
- STUB1 (STIP1 homology and U-box containing protein 1): green, (monoallelic; Spinocerebellar Ataxia 48, OMIM 618093; Parkinsonism) PMID:30381368 PMID:32285148
- STXBP1 (syntaxin binding protein 1): green, (monoallelic; Developmental and epileptic encephalopathy 4, MIM# 612164; Juvenile onset Parkinsonism) PMID:25418441 PMID:32643187
- SYNJ1 (synaptojanin 1): green, (biallelic; Parkinson disease 20, early-onset, MIM# 615530) PMID:23804563 PMID:23804577
- TARDBP (TAR DNA binding protein): green, (monoallelic; frontotemporal dementia with motor neuron disease MONDO:0017161) PMID:36247987
- TBC1D24 (TBC1 domain family member 24): green, (biallelic; Developmental and epileptic encephalopathy 16, MIM# 615338; Intellectual disability) PMID:21087195
- TENM4 (teneurin transmembrane protein 4): amber, (monoallelic; tremor, hereditary essential, 5 MONDO:0014756) PMID:41449293 PMID:36689009
- TH (tyrosine hydroxylase): green, (biallelic; Tyrosine hydroxylase deficiency MONDO:0100064) PMID:20301334 PMID:20301610
- TMEM230 (transmembrane protein 230): red, (monoallelic; Parkinson disease 21, MIM#616361) PMID:30804554 PMID:27270108
- TPP1 (tripeptidyl peptidase 1): green, (biallelic; Ceroid lipofuscinosis, neuronal, 2, MIM# 204500; Parkinsonism)
- TUBB4A (tubulin beta 4A class IVa): red, (monoallelic)
- TWNK (twinkle mtDNA helicase): green, (monoallelic; Progressive external ophthalmoplegia with mitochondrial DNA deletions, autosomal dominant 3 MIM#609286) PMID:24076137 PMID:22949510
- UBTF (upstream binding transcription factor): green, (monoallelic; Neurodegeneration, childhood-onset, with brain atrophy, MIM# 617672; Parkinsonism) PMID:29300972
- UQCRC1 (ubiquinol-cytochrome c reductase core protein 1): green, (monoallelic; Parkinsonism with polyneuropathy, MONDO:0036193) PMID:33141179 PMID:33248804
- VAC14 (VAC14 component of PIKFYVE complex): green, (biallelic; Striatonigral degeneration, childhood-onset, MIM# 617054; Dystonia) PMID:28502045
- VCP (valosin containing protein): green, (monoallelic; Inclusion body myopathy with Paget disease of bone and frontotemporal dementia MONDO:0000507) PMID:38283104 PMID:38145206
- VPS13A (vacuolar protein sorting 13 homolog A): green, (biallelic; chorea-acanthocytosis MONDO:0008695) PMID:20301561 PMID:37636221
- VPS13C (vacuolar protein sorting 13 homolog C): green, (biallelic; Parkinson disease 23, autosomal recessive, early onset MIM#616840) PMID:26942284 PMID:30452786
- VPS35 (VPS35 retromer complex component): green, (monoallelic; Parkinson disease 17, MIM# 614203) PMID:21763482 PMID:21763483
- WARS2 (tryptophanyl tRNA synthetase 2, mitochondrial): green, (biallelic; Parkinsonism-dystonia 3, childhood-onset, MIM# 619738) PMID:34890876
- WASL (WASP like actin nucleation promoting factor): red, (biallelic; Parkinson's disease, MONDO:0005180, WASL-related)
- WDR45 (WD repeat domain 45): green, (x-linked; X-linked complex neurodevelopmental disorder MONDO:0100148) PMID:28211668
- XPR1 (xenotropic and polytropic retrovirus receptor 1): green, (monoallelic; Basal ganglia calcification, idiopathic, 6, MIM# 616413) PMID:25938945
- ZFYVE26 (zinc finger FYVE-type containing 26): green, (biallelic; Spastic paraplegia 15, autosomal recessive, MIM#	270700; Spastic paraplegia and retinal degeneration) PMID:21462267

Parent terms: is a Neurology and neurodevelopmental disorders
